Organism: Arabidopsis thaliana
Source: Gene Ontology annotations
Aspect: cellular component
Evidence codes: IBA biological aspect of ancestor; IEA electronic annotation

Genes annotated directly (3):
- AT3G11830 (TCP-1/cpn60 chaperonin family protein): part of, IBA; IEA
- AT5G20890 (TCP-1/cpn60 chaperonin family protein): part of, IEA; IBA
- AT5G26360 (TCP-1/cpn60 chaperonin family protein): part of, IBA; IEA

Genes annotated directly: part of, IBA (6):
- AT1G24510 (TCP-1/cpn60 chaperonin family protein)
- AT3G02530 (TCP-1/cpn60 chaperonin family protein)
- AT3G03960 (TCP-1/cpn60 chaperonin family protein)
- AT3G18190 (TCP-1/cpn60 chaperonin family protein)
- AT5G16070 (TCP-1/cpn60 chaperonin family protein)
- TCP-1

GO term: chaperonin-containing T-complex
A multisubunit ring-shaped complex that mediates protein folding in the cytosol without a cofactor.
Identifier: GO:0005832
Synonyms: CCT particle; TriC
Parent terms: is a protein folding chaperone complex; part of cytosol
